microRNA set: CAMTA1
Species: Homo sapiens
Database: miEAA, NPInter mature

microRNAs (136):
hsa-miR-509-3p, hsa-miR-520a-3p, hsa-miR-29b-2-5p, hsa-miR-3666, hsa-miR-22-3p, hsa-miR-559, hsa-miR-130b-3p, hsa-miR-143-3p, hsa-miR-501-3p, hsa-miR-362-3p, hsa-miR-142-3p, hsa-miR-524-3p, hsa-miR-301a-3p, hsa-miR-548w, hsa-miR-181a-2-3p, hsa-miR-548h-5p, hsa-miR-103a-2-5p, hsa-miR-548i, hsa-miR-105-3p, hsa-miR-32-3p, hsa-miR-92a-1-5p, hsa-miR-1226-3p, hsa-miR-20b-3p, hsa-miR-711, hsa-miR-302e,
hsa-miR-1252-5p, hsa-miR-19b-2-5p, hsa-miR-222-3p, hsa-miR-1290, hsa-miR-548x-3p, hsa-miR-302d-3p, hsa-miR-3163, hsa-miR-297, hsa-miR-382-3p, hsa-miR-431-3p, hsa-miR-1236-3p, hsa-miR-4290, hsa-miR-564, hsa-miR-600, hsa-miR-3152-3p, hsa-miR-593-3p, hsa-miR-338-3p, hsa-miR-509-3-5p, hsa-miR-373-3p, hsa-miR-4317, hsa-miR-421, hsa-miR-221-3p, hsa-miR-548a-3p, hsa-miR-519c-3p, hsa-miR-548c-3p,
hsa-miR-4275, hsa-miR-17-3p, hsa-miR-570-3p, hsa-miR-764, hsa-miR-3149, hsa-miR-329-3p, hsa-miR-1179, hsa-miR-548o-3p, hsa-miR-181d-5p, hsa-miR-302c-3p, hsa-miR-512-3p, hsa-miR-1913, hsa-miR-502-3p, hsa-miR-367-3p, hsa-miR-4310, hsa-miR-520c-3p, hsa-miR-526b-3p, hsa-miR-873-5p, hsa-miR-520d-3p, hsa-miR-454-3p, hsa-miR-548d-3p, hsa-miR-127-3p, hsa-miR-132-3p, hsa-miR-520e-3p, hsa-miR-3140-3p,
hsa-miR-587, hsa-miR-641, hsa-miR-210-3p, hsa-miR-33b-3p, hsa-miR-92b-3p, hsa-miR-1279, hsa-miR-301b-3p, hsa-miR-519d-3p, hsa-miR-137-3p, hsa-miR-495-3p, hsa-miR-548b-3p, hsa-miR-1323, hsa-miR-25-3p, hsa-miR-520b-3p, hsa-miR-3133, hsa-miR-186-3p, hsa-miR-324-3p, hsa-miR-192-3p, hsa-miR-548f-3p, hsa-miR-924, hsa-miR-1206, hsa-miR-93-3p, hsa-miR-20a-3p, hsa-miR-130a-3p, hsa-miR-548j-5p,
hsa-miR-622, hsa-miR-363-3p, hsa-miR-548a-5p, hsa-miR-4251, hsa-miR-372-3p, hsa-miR-543, hsa-miR-33a-3p, hsa-miR-302b-3p, hsa-miR-34c-3p, hsa-miR-548m, hsa-miR-26b-3p, hsa-miR-106a-3p, hsa-miR-4295, hsa-miR-181a-3p, hsa-miR-19a-3p, hsa-miR-548e-3p, hsa-miR-654-3p, hsa-miR-19b-1-5p, hsa-miR-141-3p, hsa-miR-191-3p, hsa-miR-2115-3p, hsa-miR-449c-3p, hsa-miR-7-2-3p, hsa-miR-519b-3p, hsa-miR-1184,
hsa-miR-1301-3p, hsa-miR-1322, hsa-miR-106b-3p, hsa-miR-646, hsa-miR-519a-3p, hsa-miR-212-3p, hsa-miR-302a-3p, hsa-miR-152-3p, hsa-miR-181b-5p, hsa-miR-640, hsa-miR-1283
